Organism: Mus musculus
Source: miEAA, GO Annotations indirect mature

microRNAs (6):
mmu-miR-17-5p mmu-miR-223-3p mmu-miR-381-3p mmu-miR-539-3p mmu-miR-149-5p mmu-miR-590-3p

microRNA set: blood coagulation, extrinsic pathway (GO:0007598)
